# fatty acid-CoA ligase activity

Organism: Homo sapiens
Source: Gene Ontology annotations
Aspect: molecular function
Evidence codes: IEA electronic annotation; ISS sequence or structural similarity

Catalysis of the reaction: a fatty acid + ATP + CoA = a fatty acyl-CoA + AMP + diphosphate.

Genes annotated directly (1):
- ACSL3 (acyl-CoA synthetase long chain family member 3): enables, ISS; IEA

Further genes annotated to more specific terms (24):
ACSL4, SLC27A4, ACSM2B, ACSM2A, ACSM3, ACSF3, ACSF2, SLC27A2, ACSBG2, ACSL5, SLC27A1, SLC27A6, ACSM6, SLC27A3, ACSBG1, ACSS2, ACSM1, ACSM5, ACSS1, ACSL1, SLC27A5, ACSS3, ACSM4, ACSL6

Identifier: GO:0120515
Parent terms: is a fatty acid ligase activity; is a CoA-ligase activity
Child terms with annotated genes: long-chain fatty acid-CoA ligase activity (15); short-chain fatty acid-CoA ligase activity (7); medium-chain fatty acid-CoA ligase activity (10); very long-chain fatty acid-CoA ligase activity (10)
